# NPA

Organism: Homo sapiens
Source: Probes & Drugs

Targets (4):
- DRD5 (dopamine receptor D5): agonist; biochemical pActivity 5.9
- DRD1 (dopamine receptor D1): agonist; biochemical pActivity 7.4
- DRD4 (dopamine receptor D4): biochemical pActivity 7.89
- DRD2 (dopamine receptor D2): biochemical pActivity 6.04
